Cell type: Marginal Reticular Cell, lymph node
Species: Homo sapiens
Database: Human Reference Atlas ASCT+B tables
Located in: Subcapsular Sinus
Organ: lymph node
References: Link A, Hardie DL, Favre S, Britschgi MR, Adams DH, Sixt M, Cyster JG, Buckley CD, Luther SA. Association of T-zone reticular networks and conduits with ectopic lymphoid tissues in mice and humans. Am J Pathol. 2011 Apr;1784:1662-75. https://doi.org/10.1016/j.ajpath.2010.12.039. PMID: 21435450; PMCID: PMC3070229.; https://doi.org/10.1016/j.ajpath.2010.12.039; Fletcher AL, Malhotra D, Acton SE, Lukacs-Kornek V, Bellemare-Pelletier A, Curry M, Armant M, Turley SJ. Reproducible isolation of lymph node stromal cells reveals site-dependent differences in fibroblastic reticular cells. Front Immunol. 2011 Sep 12;2:35. https://doi.org/10.3389/fimmu.2011.00035. PMID: 22566825; PMCID: PMC3342056.; https://doi.org/10.3389/fimmu.2011.00035; Valencia J, Jim√©nez E, Mart√≠nez VG, Del Amo BG, Hidalgo L, Entrena A, Fern√°ndez-Sevilla LM, Del R√≠o F, Varas A, Vicente √Å, Saced√≥n R. Characterization of human fibroblastic reticular cells as potential immunotherapeutic tools. Cytotherapy. 2017 May;195:640-653. https://doi.org/10.1016/j.jcyt.2017.01.010. Epub 2017 Mar 2. PMID: 28262465.

Gene markers (3):
CXCL13, ENPP2, TNFSF11

Protein markers (6):
CD31-, CXCL13+, Desmin+, Podoplanin+, Smooth Muscle Actin+, Vimentin+
